# old growing cell tip

Organism: Candida albicans SC5314
Source: Gene Ontology annotations
Aspect: cellular component
Evidence codes: IEA electronic annotation

A cell tip which has existed for at least one complete cell cycle, and at which polarized growth occurs. For example, in fission yeast the cell end that existed prior to cell division grows immediately after division, and contains a distinctive complement of proteins including actin cytoskeletal structures.

Genes annotated directly: located in, IEA (4):
CMD1 KIN2 PHR2 RHO2

Identifier: GO:0035840
Synonyms: old growing cell end
Parent terms: is a growing cell tip
